# organ system benign neoplasm

Organism: Caenorhabditis elegans
Source: Alliance of Genome Resources disease annotations
Evidence codes: IEA electronic annotation

A benign neoplasm that is classified by the organ system from which it is arising from.

Associated genes (2):
- wts-1 (Serine/threonine-protein kinase WARTS homolog): implicated via orthology, IEA based on LATS1 (Hsa), LATS2 (Hsa)
- T24D5.4 (non-specific serine/threonine protein kinase): implicated via orthology, IEA based on LATS1 (Hsa), LATS2 (Hsa)

Further genes annotated to more specific terms (296):
ptc-3, idh-2, poml-2, mes-2, mrp-2, rac-2, zmp-5, zmp-2, cyp-33C6, srp-8, Y53F4B.9, cyp-35A5, cyp-33C2, pyr-1, ctps-1, cki-1, kin-32, gpx-4, npr-8, aat-2, sox-2, jun-1, ver-4, gcn-2, cav-1,
ZK697.8, F53H8.3, seld-1, cyn-3, let-2, K08F9.1, sdhb-1, cyp-33C3, tax-6, aipr-1, K03B8.6, lem-2, cyp-35A1, cyn-7, sars-1, cdc-25.2, aat-1, nhr-253, F56A4.3, his-68, aat-3, cyp-33D1, cpi-1, haf-8, hsp-110,
gpx-3, cyp-33C1, ver-1, lin-12, his-19, ugt-39, clec-86, mpk-1, tba-4, his-47, cyp-33E1, ifd-2, kri-1, ver-3, lad-2, emb-9, tba-1, bir-1, usp-50, age-1, his-53, epg-9, cyp-34A2, ugt-62, dlst-1,
K09A9.6, cpi-2, his-33, cyp-33C11, cyp-33C4, cyp-33C12, plr-1, cyp-33D3, mrp-1, cyp-34A7, his-30, hsp-90, hmg-11, cyp-34A8, mev-1, cyp-34A10, K08B4.7, rig-5, pax-3, cdc-25.4, bec-1, cdc-25.3, sma-6, cyp-34A5, xpd-1,
cyp-14A1, ugt-52, gst-25, cyp-35B1, his-61, hmp-2, glp-1, ntr-1, egl-30, unc-82, his-7, B0228.7, gst-23, cav-2, cyc-2.1, F11E6.8, gsa-1, nhr-188, ugt-42, his-3, gst-10, trxr-1, cyp-34A6, ptp-2, zmp-3,
agt-1, daf-4, let-526, ensh-1, cyp-35D1, cyp-35B3, R151.1, msh-2, dcr-1, haf-7, his-16, cyp-34A1, clec-224, skpt-1, cyc-2.2, elt-1, apc-2, lin-45, fdgt-1, F13B12.2, daf-9, egl-15, xrn-2, tba-7, nhr-189,
mthf-1, cyp-34A9, sma-4, cyp-33E2, let-363, jnk-1, arr-1, trt-1, dct-15, cyp-33A1, R09H10.3, nfm-1, K05B2.2, rnt-1, cat-1, ifa-1, sdhd-1, cah-5, hda-6, idh-1, cyp-36A1, pbrm-1, mec-6, abts-1, try-3,
cyn-1, gst-1, rps-15, sek-1, dach-1, cyp-35A2, misc-1, ced-9, daf-16, ard-1, cyp-14A2, ceh-34, Y57A10A.29, acn-1, ntr-2, gck-1, snfc-5, lrp-2, sdha-2, cki-2, pole-1, cyp-33C7, zoo-1, his-12, ifa-3,
apr-1, tba-9, F25H9.7, his-51, set-4, R09B5.11, his-57, gpx-5, cyp-14A4, C53B4.3, ptc-1, cyn-2, cyp-44A1, cnp-2, cyp-33C8, srp-2, F56A4.4, cyp-35C1, bir-2, cdc-42, let-23, Y45G12C.3, gst-41, nap-1, his-35,
ccm-3, dbl-1, tba-8, cyp-33C9, ctf-4, cri-2, cyp-35A4, kin-1, adah-1, ugt-61, dapk-1, set-16, his-21, asps-1, nex-2, xpo-1, poml-3, brf-1, cyp-23A1, Y38H6C.8, cua-1, dpy-22, C35A11.4, jmjd-2, cyp-35B2,
cyp-35A3, ugt-40, his-65, his-43, top-2, cyp-33B1, let-756, cyd-1, tba-2, ugt-41, hif-1, aldo-1, obr-1, ceh-33, mom-2, Y46B2A.3, cyp-33C5, sma-2, nex-3, T22F3.12, cid-1, F59F5.3, cyp-14A5, ugt-37, let-805,
zmp-6, mrck-1, let-60, tcab-1, nhr-159, cdc-25.1, mrp-7, ncam-1, mec-12, poml-4, gana-1, cone-1, grk-2, vhl-1, sdha-1, mlh-1, coq-6, cka-2, daf-18, B0205.4, pup-2

Identifier: DOID:0060085
Parent terms: is a benign neoplasm; is a Neoplasms by Site
Child terms with annotated genes: respiratory system benign neoplasm (5); reproductive organ benign neoplasm (25); gastrointestinal system benign neoplasm (177); endocrine organ benign neoplasm (98); cardiovascular organ benign neoplasm (49); musculoskeletal system benign neoplasm (51); nervous system benign neoplasm (76); integumentary system benign neoplasm (10); urinary system benign neoplasm (3)
